BL1800 (BCL11B)
Homo sapiens, Harmonizome dataset NURSA Protein Complexes

Set type: protein complex
Association: protein-protein complex associations by identification of protein in complex recovered using IP-MS
Measurement: protein complex by immuno-precipitation followed by mass spectrometry

Genes (136):
ACTB, ACTC1, AHNAK, AMPD2, APC2, BRD4, C4B, CAPZB, CCAR2, CCT2, CCT6A, CLUH, CNOT1, CNOT12, CNOT2, CNOT3, CNTLN, CPSF6, CSTA, DDB1, DDX17, DDX42, DDX46, DDX5, DHX15,
DHX9, DIDO1, DLAT, DSG1, DSP, DYNC1H1, ELMO2, FIP1L1, FLNA, GAPDH, GPD1L, H1-10, H2AC8, H2BC10, HMGA1, HNRNPA1, HNRNPD, HNRNPM, HNRNPU, HRNR, HSP90AA1, HSP90AB1, HSPA1B, HSPA1L, HSPA5,
HSPA6, HSPA8, HSPA9, HSPB1, HTATSF1, IARS1, ILF3, KARS1, LARS1, LMNA, LUC7L3, MARS1, MATR3, MKI67, MYH9, NAT10, NIBAN2, NOP56, NUCLEOLIN, NUMA1, OSBPL3, OSBPL6, P4HA1, PABPC1, PARP1,
PLOD3, PRMT5, PRPF40A, QARS, RAB3IP, RABL6, RARS1, RBM25, RBMXL1, RIF1, RIOK1, RPL10A, RPL13, RPL19, RPL21, RPL4, RPL7, RPL8, RPLP0, RPLP1, RPLP2, RPS27A, RPS8, RUVBL1, SF3A1,
SF3A2, SF3A3, SF3B1, SF3B2, SF3B3, SF3B4, SF3B5, SF3B6, SFPQ, SMARCC2, SNRNP200, SNRPA1, SNRPB2, SNRPD1, SNRPD2, SNRPD3, SNRPE, SNRPN, SPTAN1, SPTBN1, SRP14, SRRM2, SRSF7, TOP2A, TPR,
TRIM21, TUBA1B, TUBA3E, TUBB, TUBB4B, U2AF1, U2SURP, UBA1, VIM, WDR62, WDR77
